Organism: Mus musculus
Source: CellMarker 2.0
Tissue: Adipose tissue
Condition: normal

Marker genes (5):
- Tbx1 (T-box 1): experiment (PMID 32286228)
- Cited1 (Cbp/p300-interacting transactivator with Glu/Asp-rich carboxy-terminal domain 1): experiment (PMID 32286228)
- Pgc1a: review (PMID 32193374)
- Shox2 (SHOX homeobox 2): experiment (PMID 32286228)
- Ucp1 (uncoupling protein 1 (mitochondrial, proton carrier)): review (PMID 32193374)

Cell type: Beige adipocyte, Adipose tissue
Cell Ontology: CL:0001070
Papers: FAM14A affects body fat distribution and adipocyte function. Nature communications 2020 (PMID 32193374) | Single cell transcriptomics identifies a unique adipose lineage cell population that regulates bone marrow environment. eLife 2020 (PMID 32286228)
